non-canonical NF-kappaB signal transduction
Xenopus tropicalis, Gene Ontology annotations

An intracellular signaling cassette characterized by the NIK-dependent processing and activation of NF-kappaB. Begins with activation of the NF-kappaB-inducing kinase (NIK), which in turn phosphorylates and activates IkappaB kinase alpha (IKKalpha). IKKalpha phosphorylates the NF-kappa B2 protein (p100) leading to p100 processing and release of an active NF-kappaB (p52). The non-canonical NF-kappaB signaling pathway is generally activated by ligands of the TNF receptor superfamily, including lymphotoxin beta (LTB), CD40, OX40, RANK, TWEAK and B cell-activating factor (BAFF).

Identifier: GO:0038061
Synonyms: NIK-IKK kinase cascade; NIK-IKK signaling pathway; NIK-IKK-alpha cascade; NIK/NF-kappaB cascade; NIK/NF-kappaB signal transduction; NIK/NF-kappaB signaling
Parent terms: is a intracellular signaling cassette
Aspect: biological process
Evidence codes: IBA biological aspect of ancestor; IEA electronic annotation

Genes annotated directly (4):
- map3k14 (mitogen-activated protein kinase kinase kinase 14): acts upstream of or within, IEA
- rel (v-rel avian reticuloendotheliosis viral oncogene homolog): involved in, IBA
- rela (RELA proto-oncogene, NF-kB subunit): involved in, IBA
- relb (v-rel avian reticuloendotheliosis viral oncogene homolog B): involved in, IBA
